microRNA set: DDX39A
Species: Homo sapiens
Database: miEAA, NPInter mature

microRNAs (12):
hsa-miR-497-3p, hsa-miR-15b-5p, hsa-miR-503-3p, hsa-miR-652-3p, hsa-miR-195-3p, hsa-miR-16-1-3p, hsa-miR-3139, hsa-miR-338-3p, hsa-miR-424-5p, hsa-miR-22-3p, hsa-miR-28-3p, hsa-miR-708-3p
